# RARA::RXRG

Organism: Homo sapiens
Source: Harmonizome dataset JASPAR Predicted Human Transcription Factor Targets 2025
Set type: transcription factor
Association: target gene-transcription factor associations predicted using known transcription factor binding site motifs
Measurement: association by computational motif search

Genes (2500):
TTLL8, ECHS1, ASMTL, TESMIN, CIMAP1A, PPAN-P2RY11, TSPYL2, HSPA12B, CAPZB, NPRL3, SEC14L5, ALPK3, LINC02762, SIGLEC1, PPP2R5C, PIWIL1, GOLGA6L7, ASF1B, H4C15, PRR20E, RNF213, UCN2, S1PR4, SIGLEC8, OR1E2,
DHDDS, SBNO2, YIPF2, OR1D5, MIA3, COMTD1, ANKRD62, RGPD3, NKPD1, FAM50A, VTA1, ZDHHC12, EGFL7, PPP1R12C, TYROBP, MFNG, DNMT3L, SLC39A13-AS1, SLC2A6, ADNP2, PDCD1, KRTAP2-3, SRMS, COL20A1, TIMM29,
GOLGA6L6, GOLGA6L1, GOLGA6L24, GOLGA6L26, ZBTB5, TMEM259, NYAP1, DNAJC5, DIRAS1, MBD4, MLXIPL, TRIM17, MEIS3, NOTUM, ASDURF, MAGEC1, SBNO1, STK4, RHOD, CRLF2, PRR22, GPR42, KRI1, TFPI, CEMP1,
DCAF11, DMBT1, PIM3, GOLGA6L2, CD8A, MCOLN1, SCAF1, KCNIP3, ZNF296, TAGLN2, ASNS, PRKCG, CPAMD8, CACNA1F, WSB2, TTLL9, GAB4, SPANXA2, LDB2, POLR2I, BCAM, SH3BP2, GPX7, CST4, AIF1L,
ADGRA1, CHRNB1, AZIN2, TMEM258, FADS2, MFSD8, CLUL1, PLEKHG4B, CRHR2, EPS8L2, CCSER2, OR4C46, PRELID3B, ARHGEF25, AK8, MTFR2, HPGDS, TPRX2, GDNF, CCL19, ATP5PO, CRB2, MAGEB17, OR52K1, LHFPL3,
CNRIP1, TBC1D3G, DUT-AS1, PPARD, QARS1, MYO7B, RNASE3, KYAT1, GOT2, SOCS3, DNAAF3, TRIM6-TRIM34, RGPD2, PEDS1, IST1, CHRNG, CRYBB1, FUNDC1, NANP, TINAGL1, SDF4, ATP5F1B, SSR4, LCT, CCDC120,
PLEKHM1, SMIM7, STON1-GTF2A1L, SCN1B, KREMEN1, ZNF133, KRTAP10-3, EEF2KMT, GTSE1, TBX4, ATG9B, KRTAP2-2, RNF223, MTMR9, PLEKHF1, ACOXL, KDELR3, SMIM15, SLC20A1, CCNF, CCDC87, DUSP15, CEACAM16, PRKCA, MYH3,
TMEM145, GSTT2B, GREP1, LCN2, KCNQ1, ZNF892, SQSTM1, FEN1, PPARA, SPANXB1, TMEM221, ATP5ME, PYCR1, STPG3, SEPTIN3, ANKRD35, OR1E1, ADSS1, ERAP2, ACY3, MESD, GALNT15, UGGT2, APP, TRUB1,
SERPINC1, C1QTNF1, OLFM4, MAGEA2, GNAT1, SNRPA, EML3, OR10Q1, TRPV2, MGAT4B, STK33, TELO2, PUS1, ZNF574, LNX2, GGA3, GRK2, CCDC66, POFUT1, PLAGL2, RTL6, LDHD, PDZD2, FDX2, SLC22A6,
ZBTB39, GOLGA8R, GOLGA8O, CLCF1, ITIH3, GRTP1, RASSF8, ATP6V0C, MUC2, SCGB3A1, DVL1, RBCK1, TNFRSF11A, ATP2A1, GLTP, ADCK5, TMEM71, SMIM24, LSMEM2, PRRT3, SIGLEC12, TCP10L, CCBE1, TGFB1, TTL,
PPP2R3B, LY6G5C, KCNMB4, GOLGA2, QTGAL, HLA-C, NDRG4, SMIM44, RNF31, SFXN4, CATSPERQ, MEGF9, TFR2, CHMP2A, ADPGK, DRD4, BAX, ALPP, SRPK3, TSKU, TBCB, VAMP7, SNCG, SGCE, SLC12A7,
CALR, ZER1, IPO4, SHOX, SMOX, MALL, TMC8, RTP2, JMJD6, TAPBPL, MIDN, APCDD1L, JPH2, IL3RA, BOLA2B, GOLGA6A, ZNF503, SMG1, NRBP2, GABRB2, PIGW, SGSH, CEP70, FMNL1, DEFA4,
MRPS6, PARVA, FBLN2, MMP19, GDPD3, CDHR5, PRR23C, GUCY2D, GK, SCT, ERICH4, CPNE5, PAM16, AMER3, KCNJ12, FAM110A, QRFPR, HSD17B1, LMNB2, MOCS1, TNNT2, OR4K3, SHISAL1, HERC3, SEC24C,
PDLIM2, SRPRA, CEP295NL, BLTP2, SPTBN5, SCGB1D1, SKIC8, CDON, SLC30A4, DCTN2, CTNNBIP1, GOLGA6L10, PRKD2, GMEB1, DOK7, RRAS, ALOX5AP, LRTM1, OAS1, PIKFYVE, PPP3CC, PLA2G15, CARD14, GPANK1, SPRR5,
CSF3, RBPMS2, CCS, SLC45A4, RUNDC3B, SEMA3F, IL20RA, SUSD3, SMYD5, OR51F1, PARP10, ZNF814, GOLGA8G, KLK12, FCRL6, ZNF620, ZNF619, TPSG1, WDSUB1, AMT, TNPO3, SKI, RFC4, LGALS4, CADM4,
BUB1B, S100A4, S100A3, MAP4K2, CALN1, PXDNL, AKR7A3, DAAM1, IFNW1, TECPR2, CINP, PLRG1, CMIP, VANGL1, SYSRN, CCDC42, NATD1, CENPVL1, CKMT2, TIMM10B, ARFIP2, MROH7, IRF9, RNF103-CHMP3, LACTBL1,
DDB1, PLCE1, POLD1, LAPTM5, DNAJC22, HTR6, CLASP1, PTPMT1, PYGM, MMP16, HUS1, QSOX1, DEAF1, POLR3H, ORMDL3, ID3, NDUFA7, DGKZ, MLLT1, TBXA2R, HSD3B7, PRKCSH, ZKSCAN2, AGPS, NFE2L2,
LILRA1, HS3ST6, SH3D19, B3GNT8, CALB1, FOXRED1, RASSF3, FAM50B, APRT, APOBEC3F, CCL21, GNB3, CSAG3, FOXI2, ADGRG3, ODAD3, NFIA, UBAP2L, MAP3K13, PKMYT1, CHI3L2, EBF3, CDC25A, TBC1D26, RGS9BP,
UCN, SHCBP1L, PIP4P1, NGFR, GAMT, DEFA6, HMGA2, AQP6, RMI1, MUC17, RIPPLY1, PPP6R1, PRKCH, AK2, NCR3, FBXO21, PMS2, AIMP2, DNMT3B, CDH19, FOXL3, TMOD4, MINDY4, INSIG1, SLFN13,
KAT7, METTL26, IL12B, RAB4A-AS1, PRRT2, SBK1, TNFSF13, UBE2Q2, AKAP6, SLC17A8, LEFTY2, SOAT1, TNFRSF1A, STOM, TMEM235, ITGB7, ESYT3, LMF2, ANGPTL8, TSPAN32, NXPE3, GAS2L2, OR6B2, ZMYND10, LONP2,
ETF1, PIK3R6, FBXL15, GDF10, SKIL, CDHR1, VARS2, DNAJB12, KLF4, AVPR1B, CLCNKB, STRC, FOXA2, GOLGA8K, PTGR1, SLC24A5, CCT8L2, CYFIP1, AGA-DT, TACR2, SMURF1, CHRFAM7A, LDLRAD1, TNP2, ADRA1D,
PSG4, CIB2, IDH3A, ZC3H7A, AGXT, TBCE, TACC2, PTGDS, TRIM59, SPANXN1, MRRF, RBM18, CCDC124, SBF1, NFE2, COPZ1, DEFB124, TXNDC5, NMBR, CMTR1, RASD2, NPHP1, PPP1R27, MAGEA10, ALLC,
SLC6A1, ARFGEF1, MLST8, TTYH3, ARPC4-TTLL3, KATNB1, ARHGEF19, ZBED4, HIP1R, ERGIC3, FAM174C, COX7A1, RAB43, MRPS35, DDTL, DIDO1, GLP2R, SPATA31A3, TSPAN4, A1BG, USP17L30, USP17L28, USP17L22, USP17L23, USP17L20,
USP17L5, USP17L29, USP17L26, USP17L27, USP17L24, USP17L25, MAGEA4, USP17L15, C1QTNF4, TAPBP, NTNG2, SPPL2A, ROMO1, AKR7A2, SLC66A1, SLC16A3, NPPC, NDUFAB1, SLC22A24, CCNE1, MAGEA8, NRL, SLC25A13, NAPRT, VGF,
ASPSCR1, FXYD1, ZSWIM4, USH1C, ENC1, JRK, RABGGTA, SWI5, PLD2, FLII, RASA4, MOGAT3, CD101, EZR, UCKL1, SIGLEC14, SIGLEC5, HRNR, LAMTOR5, LTBR, SYNE3, MOSPD1, MANF, THEMIS2, PARD3B,
LYPD4, DMRTC2, RNF39, CCDC71, NDUFA2, NMNAT3, TRIM49D2, AURKAIP1, PIAS1, EIF4G3, ACAD11, RPL23, GIT2, BID, FAM3B, H6PD, CTXN2, EVC, BEAN1, NEU4, PLCG1, TDRKH, RIBC2, SMC1B, UMOD,
ITM2C, NIPSNAP2, ATAT1, ABHD14B, NELFE, SKIC2, EHF, OXNAD1, MRTO4, RLBP1, ADD1, LTB4R2, CHIT1, RIPK3, USP17L13, RAB5C, EEIG1, MYEF2, SLC12A1, ELOVL1, ERVK3-1, TARP, FSD1, OXER1, PHLPP1,
MASP2, MROH6, GSDMA, TUBB, BRD1, CRABP2, TMEM176B, PEDS1-UBE2V1, TWF2, ILDR1, RREB1, TCF3, ZFTRAF1, PUSL1, FZD4, BAIAP2L1, TPSD1, RNFT1-DT, S100A7, STRN, TSR2, GINS1, ABHD12, RANGAP1, CATSPER1,
TP53INP1, CEND1, BEX5, PKN2, ARHGEF16, IER3, ARSI, PSG8, CALHM2, NAA40, CREG2, B3GNT7, PEA15, CFP, KCNH8, COMMD9, EPS8L3, ANK1, THSD4, SLC28A1, SLC18A3, SCGB1C2, EEF2, SYS1, TARS3,
KIF16B, CABP7, HIGD2B, BBS4, DZIP3, GGH, ZNF45, IDH3B, TBC1D28, ADM5, MT1G, PPM1N, PHF19, IFT22, PPP1R7, NINJ1, CRY2, CERS6, TMEM38A, SERPINB9, C1QTNF2, SHISA5, GZMH, LRRC25, FSCN2,
CORO2B, SPCS1, NDUFA10, APLN, SLC38A10, PCDHA4, LY75-CD302, AMIGO1, PLEKHN1, FNIP1, RIMOC1, DVL3, PCYT2, ARHGAP36, LGALS7B, TK1, ALX3, CACNA1G, AJM1, PGPEP1, KRTAP10-1, CRIP2, ZNF177, VAV3, HAL,
CPLX1, SUSD1, ODAD1, ARL6IP4, IGFALS, AKR7L, SIM2, CYP17A1, CLIC6, ZNF672, VPS25, TMEM230, KCNB2, SLC38A7, POU6F2, MARVELD3, ZYX, CSP2, SULT1C4, BCCIP, CDC34, RERG, CAMK2B, DLGAP4, SREBF2,
IDH2, VSTM5, OBP2A, SYTL4, CFAP69, MSH4, COX14, GKN1, CDK5, SLC25A51, ATRIP, DNASE1L2, PNKD, CCNYL1B, IP6K2, OR2T34, DDX18, PRICKLE3, SLC5A3, AQP12B, BTBD1, RGSL1, GPR137, SLC37A3, CT47B1,
PBX2, PNCK, XAGE5, SLC49A3, FANCC, TRPM5, ZNF677, CPT1B, GCA, SARDH, KRT80, FOXC1, C1QL4, LYSMD4, NIBAN3, TOP1MT, HGFAC, SLC29A1, PAQR5, DYDC1, ENTREP3, CLCN1, SPMIP11, SLC29A4, TSTD1,
PRR14L, ISCU, FGF17, SSTR3, ARPIN-AP3S2, RASSF1, MYO15A, SPSB3, SGPP2, NEDD9, HEXA, FRMPD4, RSPO1, ANO2, KRT86, GNA15, UGT1A9, YPEL5, TAFA1, SNX3, GGPS1, ADIPOQ, PLLP, OR10AD1, KIF7,
EDARADD, GHRL, ANKRD60, PPP2R3C, GLMP, ENY2, CFAP53, SLC38A8, XRN2, SMIM26, SHKBP1, IVL, GNG14, SULT6B1, CD177, HLA-DRB1, FCER1G, ENTPD3, SS18L2, EDEM1, MTOR, RAB7B, PXMP4, ZNF347, TMEM263,
MISP, NPRL2, POLL, SLC41A2, GFI1, MT1B, ARHGEF1, MPZ, OR5M8, RICTOR, OR56A5, SHROOM1, ZFYVE9, PPY, CPZ, PRR23A, PEX11A, WDR93, EBAG9, OR10G6, NXPH4, SNED1, CT47A7, PATL1, AMIGO3,
OSBPL2, XNDC1N, NPEPL1, CHCHD4, TMEM43, GPS1, RPS6KL1, SHF, APOBEC3D, APOBEC3G, OR52R1, CHML, LRRC14B, NDUFS2, PCCA, RAB13, SP2, AASDH, IFI30, SMIM5, ZWINT, ARHGEF10L, CCDC183, WDR75, STK38,
SIRPB1, SERPINE1, AP3S2, PHTF1, KRTAP5-11, CERCAM, ETV7, ELP3, PHOSPHO2, KLHL23, PIGA, MDGA2, ENTPD7, DLGAP1, HSP90AB1, MYCBP2, ADAM33, SLC34A1, FBXO17, MAGEB5, CDH15, RNASE12, H2AC19, KIAA2012, PKN1,
MTMR6, TNNI3, KLF17, TSLP, ADH7, FAM90A10, FAM90A19, STX1A, PRAMEF26, SLC4A2, SFTPA2, SYT15, STUM, TMEM147, KIF5C, NPC1L1, PCNX1, STON1, WNK4, HES4, AKAP10, AMELY, KCNK7, APOL1, TBC1D3,
MOGAT2, MRPL23, DDX56, LOC107985101, HIPK2, ANKRD9, PGLYRP1, FOSB, SLC4A3, ZAR1L, LHFPL7, ARGFX, ARSD, SGCG, ZYG11B, CHST13, SNF8, PGAM4, SPAG8, OPRD1, KMT5A, TNFRSF1B, ZNRD2, CELF2, CLCN2,
HIVEP3, IFNLR1, EGFL6, OXR1, NPM3, ENO2, YJU2, GM2A, USP17L10, TMEM184A, LGR5, CLDN19, ZCRB1, EAF1, ZNF70, SLC25A23, KIAA1755, GNPAT, FSAF1, B3GNT2, TCF7L2, ECE1, PLCXD1, EFHC1, SLC22A8,
PTPRZ1, GPER1, TTF2, FCGBP, GTF2F1, MTMR4, MARCO, ADCY7, PSMD6, CDAN1, TBC1D3I, KCNJ8, AP1B1, UBE2S, THADA, MYL11, FASTKD3, ST6GALNAC6, DSC3, RPL13A, TMBIM1, SEC31B, SLC27A5, MRPS22, GATD1,
SPG21, RNF175, CA7, NEUROG1, MMP9, HAUS5, PADI2, WASHC2A, WASHC2C, DNAH17, SMIM22, SEPTIN12, SLC35G3, TP53I11, DGKK, ATP8A1, CCDC24, MAPK13, ZNF502, DESI2, PLA2G10, HSD3B1, TAS2R42, GLIS1, ZNF142,
HNRNPCL4, LIMS3, PI4K2A, ABHD18, MEAF6, TRPM2, GSTZ1, RXRA, TMEM60, ADO, SEPTIN5, CDK5R2, BNC2, DHRS4, CSGALNACT1, FAM107A, RALGAPA2, ZBTB14, RPL27A, TRIM66, SLC25A47, NES, TEX22, PHB2, EMG1,
ATXN1L, ZRANB2, CARD19, LAPTM4B, LY6G6F, FOXN1, SELENOP, CFAP46, VEGFA, SELENOO, KCNQ3, SMIM21, UTP15, ANKRA2, HID1, GPR119, SLC66A2, FASTK, SAXO4, CYB5R1, CFAP57, NCAPG, CLSTN1, FAM193A, CBLN4,
LRRC32, FAM131C, PLEKHG6, ASIC3, HR, QRICH2, ACTL6B, SERPINA3, FBXW11, NLRP4, IL23A, UBAC1, ARHGAP18, RPUSD2, HINT3, PDE4C, MYO18A, SMIM29, SMARCD2, CYP2J2, POTEB3, SLURP2, RAB42, CHRNA2, ENG,
SOST, NOAZFP, WNT2, TPPP2, MAP4, DCXR, ZNF844, TSPOAP1, SYP, EML2, SARM1, ZNG1F, CEP162, PADI4, BEST2, MAMSTR, CNMD, SNW1, USP33, AKR1C1, MYH14, LIMS2, KLK2, RSPH14, XRCC5,
MMS19, ATP8B1, TRPV3, FCN2, C1R, NAA15, ERVW-1, PRAM1, OGDHL, TIMP3, MX1, SPAG7, PRKAG1, EFNA2, NLRP3, WBP2NL, ADPRM, SYNJ1, CCR5, CLIP3, USP40, IMPA2, URGCP-MRPS24, LRRC37A3, SPAG5,
XKR6, MAGED4B, TNN, FARSA, TLCD2, PRAMEF2, PRPF6, NBR1, BRCA1, GADD45A, MCCD1, ERP44, CDK4, ZNF22, FXYD3, ZBTB32, MT1H, CEP72, FRMD5, DKC1, TUFM, SH2B1, PDE10A, HOXA2, CAPZA1,
ABHD4, GML, HAUS2, LRRC57, RPRM, ZFYVE28, NDUFS7, MXD1, TCAP, PHOSPHO1, CCDC88C, GAL3ST3, SCN4A, LILRB2, KIAA1143, KIF15, POGK, PPM1J, HSH2D, RNASE7, KRT16, FAH, C1QC, SLC22A3, ARHGAP45,
USP17L21, USP17L19, USP17L17, USP17L12, USP17L11, USP17L18, CYP4F11, ZNF225, TTLL10, EZHIP, CARD16, KLHDC7A, PVALEF, KLC3, PTCRA, PHF21A, KRT33B, GPR148, DONSON, ARHGEF38, OVCA2, EDEM2, STAC3, SLC46A1, MTSS1,
TMEM108, DOK5, TRDMT1, PLP1, CNIH3, UBR4, PEG10, CISH, MAPKAPK3, CYP8B1, PRRG3, HTR3D, H3C7, CCDC12, ZNF215, GPBAR1, H3C13, OPA3, MEFV, ARHGEF7, LINC02560, SLC22A7, SALL1, TMEM276-ZFTRAF1, CCDC163,
UST, RBFOX1, OMA1, ETFA, CDC25C, NIPSNAP3A, SSH2, CLDND1, KLK9, KLHL29, COL16A1, ENPP6, STKLD1, ALKAL2, KCNK16, TRIM11, SIRT7, ADAM11, RPL28, C4BPA, GSG1L2, PRDX2, HLA-DOB, SIGIRR, MYOZ3,
UBXN10, PDZRN4, C1QTNF5, TIMCC, SYNDIG1L, SHBG, NPDC1, RPUSD3, ITPA, EPS15L1, RBP1, ASB6, GDF15, POLR3D, OR52E6, LDLRAD3, FAM110C, TEPSIN, PDZD7, TARS1, SMCR8, CD1E, CPXM2, TPRG1L, GNG4,
LIN28A, HSPA5, TOR1AIP2, POLR1D, ACP7, ZNF529, NKX2-8, HHIPL1, FCN3, KLHL33, ZNFX1, MTA1, NIFK, SOX5, LIMCH1, PAX8, MAPT, MRC2, HLA-DOA, PLA2G4B, TDRD6, DPH3, RPL39L, OBSCN, FOXD4L6,
THNSL2, ZNF616, KCNK5, G6PC1, ATP8B3, ACHE, SENP1, MYBPC3, BEND6, POLR2H, ARHGEF40, HPCA, GPRIN1, CTSD, LRRC8A, PEX10, TFPI2, DNAJB14, PCSK1N, VIL1, SH3BGRL, SACK1F, LCA5L, GPR27, TOPAZ1,
SURF4, NPS, SNRPE, TMEM163, INPP5D, PCBD2, ZNF621, ZAP70, CLBA1, RSPH6A, PLEKHH3, XAGE1A, IFT56, FATE1, ALDH6A1, LORICRIN, CTNNAL1, SHD, GNAI2, PSCA, DBNDD1, SIGLEC11, RTEL1, CPA1, SH3GL3,
OR8B4, MAG, ZNF579, CUL7, RBX1, GNAI3, CCDC71L, EMC1, CSF2, XTBD1, VPS72, RAB8A, PADI6, MTCH2, CLN3, FTMT, IRF2-DT, CHURC1-FNTB, TMEM50B, EIF3D, ADAMTS4, GABRB1, GABRA4, DBR1, PSME2,
TMEM52, AMY2A, FLT3LG, FTHL17, SLIT3, LYPD6, LRRC38, EDC4, MYZAP, PRPF19, CNOT4, SEC22A, SYNGR3, EGR2, ST3GAL2, S100A8, STOX1, PICALM, CXCR6, IFT25, ZNF99, SYNGAP1, FKBP5, LIF, RBM15,
DHRS11, PRSS16, TRIM26, NPY4R2, TBC1D3K, TBC1D3E, CHEK2, DTX3, LMBR1, GPT, OR8U3, GIMAP5, PAFAH1B1, BMPER, LINC02893, SLC18A2, RCAN2, TSHR, MTPAP, LIME1, SLC6A13, PSG6, ZNF701, KRT73, CIMIP2C,
KHSRP, BATF, TUBGCP4, MYL3, CIMIP4, EIF4H, CRIP3, MYBPH, FCF1, AREL1, COQ8A, FMO4, DNAJC8, DNAJB5, GSN, ANKRD30A, CDH26, MIEN1, GLYATL2, GLE1, APOL3, VILL, KRTAP10-2, CD79A, WFDC13,
PRSS21, SLC36A2, UBXN1, HADHB, INTS8, XPO5, SMARCD3, INMT, ATXN2, HLA-DRB5, ASPA, FOXN4, PDIA2, FUT3, ELF5, MSX1, CCER2, FGF10, STARD3, SP6, SFRP2, CENPS-CORT, NECAB3, COPS6, TIMM9,
KIAA0586, PIK3R4, SOCS5, CIMAP1B, PSMA3, OR9G4, SLC25A34, ADGRG5, PRR23B, ZNF665, SLIT2, YARS1, PLCG2, SDCBP2, RSAD1, PRSS57, SPATA22, RTL8B, ATP6V0A1, CHRNA4, BRICD5, OR4D6, CIP2A, ETS1, EBF4,
OGFOD2, P2RY2, KRTAP10-5, RGS7BP, GC, PPARG, NDUFB8, CIRBP, SLC5A9, SPAM1, YTHDF2, GTPBP3, ANO8, PTH1R, SPAG4, HSPBAP1, VCF2, ATP6V0B, ZNF692, ZNF705G, TACO1, ALS2CL, CARD8, IHH, CEACAM5,
HOXC6, TULP1, ATRN, TMED1, MAK16, CCDC97, CDKL3, ATP5PD, PCMTD2, CYP4Z1, SMIM38, TESK1, JMJD8, IGFN1, POLM, DROSHA, ADAM21, SYNJ2BP, SYNJ2BP-COX16, GFUS, TRMT1L, CCDC141, IGFL3, MTFP1, PNPLA5,
BLNK, REC8, FAM240A, MTM1, ZDHHC3, OR6K6, DNAJA3, PRKCD, PEX19, HAUS6, BASP1, ASS1, ADA2, RASAL3, NOD1, LDLR, ENTPD6, ZBTB21, REEP4, NEMF, LEMD3, APBB2, PITX3, MYO1F, H2AB1,
H2AB2, ASAP3, ALMS1, FOXRED2, LRRC55, FYCO1, GNA12, MAGEA9B, ISYNA1, NKX1-1, ARHGAP23, ACD, DRAM2, RGMA, OR2AG1, AKIRIN2, MUC3B, ACKR4, SOWAHD, SYT7, AGFG2, PCGF5, FRMPD1, TRPC4AP, VDAC2,
RNASE2, ARID4B, TRAPPC14, PEPD, PRTFDC1, MPPED2, XKR3, GIMAP7, RBM20, TBATA, OPN1LW, SIRPD, GNAT2, CDHR4, ZNF546, RHOG, ATG4B, THAP4, EXOC7, THPO, TNS4, KRTAP21-2, CHRM4, RTL8A, SLC5A10,
STMN4, KCNH3, CCL28, TMEM210, SYCE3, POLR3C, EYA2, GALNT17, SLCO4A1, ZNF607, POLR2F, CMC4, MORN4, GATA6, SMAP2, CIMAP1D, SFPQ, SEMA7A, WHRN, MRPL30, RAVER2, HDGF, DCD, TPT1, PODXL,
ZNHIT1, TGM1, RAD51C, ETFB, AGPAT2, RBPMS, TRAM2, SLC19A2, CEMIP2, CALHM3, MICA, WDR26, LYPD5, ZNF283, SLX9, CSNK2A2, TCF20, COX16, CLDND2, ZPBP, KCNS2, GFAP, ZKSCAN7, BMP8B, NBPF4,
TBCA, PRM2, CTSO, FABP3, DYRK4, RIPOR1, KCNK6, AACS, PALD1, MKRN1, PDGFC, ANKRD50, PPIH, OTP, KNOP1, HECA, UROC1, MYO15B, RFESD, CCN2, KCNE5, LRIT1, TMEM233, CHRDL2, OR2Y1,
OR10J5, ZNF200, RHCG, PSME1, NKD2, BDKRB2, TREML2, OVOL1, OR10X1, BAG2, MROH5, ARMCX6, IFNL3, SMPD4, CALML3, LMTK2, DENND1C, SACK1G, LY6G5B, ZNF609, GPATCH8, DHRS3, MMAA, WNT2B, RNF112,
CALML6, CDS2, TUBE1, TBC1D31, ECI1, KLF12, NHP2, PLSCR2, SLC15A1, TULP4, GASK1A, TMDD1, GLS2, FANCI, USP21, PYURF, PIGY, BORA, MZT1, PGP, AFMID, PRORP, ARHGAP12, MCRIP2, NCOA1,
TSPEAR, IDH1, GRAP2, NELL2, FANCL, SET, ADRB3, HSFX3, KLHL31, LGALS9C, ANKRD65, ZNF438, SH2D3A, UBE2D1, CCNY, ELOA, FAM162A, MRPS7, NQO2, CYP2F1, UQCRB, TRIM36, CLEC4D, ANTKMT, HOXC9,
GPIHBP1, AQP2, PFKP, CD164L2, TOMM34, NUDT8, SEL1L, ATG14, THOC5, MCPH1, TBX1, TRIM10, RGS10, CA4, EPS15, SSX5, OR8B8, SERPINE2, NPAT, ATM, ZC2HC1A, LSM11, TIMM44, PLB1, DRC11L,
XDH, ARG2, IFNA5, TMPRSS5, NDST2, ZNRF4, PADI1, SPOPL, ZNF14, CUX1, PTPN20, SLC35F6, CENPA, ZMAT4, CD300A, SH3BGRL3, MMP28, DKK3, TAS2R4, DNAJC4, OR4C3, TFB2M, CNST, OR5B3, RASSF10,
BPIFA3, OBP2B, ZBTB24, ST3GAL5, XIRP1, GSG1, CDKN2D, OR52E5, GPR180, SIGLEC10, SCN2B, SLC7A6OS, MAP10, LRRC14, RECQL4, CHAC1, ARIH1, RNF121, COPZ2, NAA11, S1PR5, EIF6, SAMD11, POU4F3, CNIH4,
CCDC86, GRIN3B, FAM89A, ETV5, TMEM275, MGME1, LRRC43, MPP3, HPCAL1, MCM10, AMDHD2, TTK, C1QL3, PABIR2, CT47A4, CT47A3, CT47A2, CT47A1, CT47A9, CT47A8, CT47A6, CT47A5, CT47A12, CT47A11, CT47A10,
UNC13D, RBP7, NAGLU, OR6K2, SCAMP3, ARMH1, UBQLN1, CRYGD, ATXN7L2, PRMT6, ADGRG7, PAGR1, NTN5, MXRA7, ATP6V1B1, PPP1R9A, SPTB, HTATIP2, POMT2, STC2, SKIDA1, LYL1, MUSTN1, XPO7, CCDC38,
KCNJ14, ZNF418, SETD1B, CDC50A, TNFRSF4, IRAK1, FABP6, CPLANE1, PTGER1, TBC1D3B, TBC1D3L, ADGRE5, SLC4A8, RABGAP1L, PIK3R3, SLC6A12, SBDS, WASF2, EOLA2, STRIP2, IL12RB1, BTN2A2, ABCE1, SHMT2, PDSS1,
ZNF853, RHOF, TTR, TRAPPC11, RWDD4, ST7L, IGSF3, FMNL1-AS1, DOCK3, NUDCD1, SLC34A3, PHACTR4, LRRC49, LRCH4, DPEP2NB, INTS1, FMNL2, IGF2, ORC4, ZBTB7C, MED26, NUP188, DOLK, MCF2L, GAGE12J,
CD36, TOGARAM1, FBXL22, RP1L1, HMGXB3, SV2B, RBM11, STRA8, PAX2, SARAF, ATF3, CNOT1, SLC25A20, PARP14, IP6K3, ARMCX2, HTR1B, ATP1A2, CSRP3, TAF9, AK6, CIART, CYP21A2, GABRR3, S100A5,
ACTBL2, RNF32, KANSL2, STEAP1, GPC2, STAG3, ACSS2, ADRB2, WFDC12, GIGYF2, ENTREP1, CCDC182, ADAMTSL2, REEP2, HSPB7, PLK3, KRT8, MAPKBP1, LHX3, PIGS, TGFBR1, ERICH6, GPR55, ADAT2, PEX3,
AURKB, MDH2, SVIP, MAN2A2, RNGTT, PASD1, PHKA2, BACC1, INSL3, RASSF7, AZU1, SNX30, ZNF655, GUCY2F, IGFBP2, MLF2, NDNF, SHFL, RPL3, AJUBA, SERPING1, SFTPB, CLYBL, NAA60, EFCAB6,
KDM6A, SPESP1-NOX5, PCDHGB7, RAB11FIP2, ROBO3, ATP2B4, CFAP210, METTL13, PRAMEF33, NDUFA9, AKAP3, SAP25, SULT1A2, ARL6IP1, COL25A1, SMIM13, DPYSL2, PNMA2, NPC2, IKBIP, BICDL2, FBXO39, CNTN2, AGMO, ARK2C,
PAX9, FERMT1, SLC5A8, CDKAL1, DDX47, CD96, CCNL2, CD86, RBM15B, CDRT15L2, GAGE12C, GAGE1, GAGE13, GAGE12H, GAGE12D, GAGE12E, GAGE12F, GAGE12G, GAGE2E, GAGE2A, ZNF567, FERD3L, CRAT, BPIFB2, JDP2,
ALKBH6, MICALL1, RORC, CSE1L, SPTLC2, ADAMTS18, TMED3, PTPRK, RTN4R, SYNGR4, ODF2, RIN3, OR1J1, MEIS2, GAB2, SLC2A7, DUSP16, CASP6, DUS2, CPNE2, RRAGC, ZNF57, SCARB2, APBB3, SLC35A4,
MFSD6L, CYP4F12, ITGA6, GRHL1, TRIM41, INSC, SDHC, PRAME, ACADL, C1QL2, PYROXD2, EMC6, TAX1BP3, ELMO3, CEP250, SLFNL1, PSMB10, KLHL10, CANT1, CDH23, ARID3B, MMD, IQCB1, DMAP1, CYP2R1,
NCAN, OR52D1, SCYGR3, RASL10A, CCSER1, KLHDC7B, SCO2, ARHGEF5, LCE3B, LYPD3, POU6F1, ENTPD2, GARIN6, GREM2, CES3, BMP8A, PPP1R35, GPR32, PTK7, ZSCAN10, TICAM1, PDPN, HTRA1, GLIS2, TRPM1,
NEO1, CAVIN3, TRIM27, NOL6, CD79B, SPACA9, SS18L1, CAMK4, OR2V1, RAB36, PPM1L, FAM86B2, FAM86B1, GJD3, CLRN2, GFER, KANK2, UVSSA, ATP1B1, SLC48A1, TMEM88, GGT7, MEIOSIN, PIPOX, SALL4,
SLC46A2, DHX40, AQR, WDR82, TRIM63, SPATA6L, EIPR1, LAMA5, USP17L1, USP17L4, RGL4, TGM3, PMEL, PKD2L1, WDR77, CDIP1, RER1, CPEB4, NSMCE4A, ZNF205, BPIFB1, INPP5B, CALHM1, RFT1, TMEM260,
ZNF319, ARHGAP6, HHATL, NRG1, FAM236C, ZNF141, TMEM204, NACAD, NCKIPSD, CLPX, MOAP1, LYSET, TGIF2-RAB5IF, DEXI, PDE8A, SPINT4, PEX39, NOBOX, LOXL1, NECTIN1, CDCA5, ZFPL1, ZNF679, SLURP1, OR51B4,
MT1A, PRR18, SUZ12, PDXK, KDM5C, STK24, ZNF544, PFKFB3, HMGCLL1, BCL2L1, HIF3A, WDR20, HSP90AA1, TIMM50, BOLL, LYRM2, ZNF541, IFIH1, PSMC4, TENM2, SIGLEC9, CD99L2, DAO, ATAD2B, UBXN2A,
CELF1, NDUFS3, ITPR3, CD9, ENTPD8, RCN3, ITGA2B, SORL1, LCE1B, PSMD13, SIRT3, DAZAP2, INVS, SCGB1D2, BSN, MRGPRF, CCSAP, HS6ST1, FAM156B, OR10W1, SEMA4G, TP63, TNF, PABPC1L2A, SDC1,
SOHLH1, RABAC1, CHGA, WDFY2, KLHDC8A, SDE2, SPRED2, RGL2, DAPK1, CBLN3, SMC1A, ARMCX5-GPRASP2, PRKAG2, STAB1, ITM2B, EIF2AK2, SH2D4B, DES, RUMY1, FCER2, CCL2, PNPLA2, BLVRB, CNBP, SPATA1,
CYRIB, CUL9, CTSF, MORC4, PRSS35, GCGR, TMX2, MED19, ZNF805, CSPG4, OSTC, LHFPL5, FGF5, FCGR2B, TMEM72, SOBP, NECTIN4, NRAS, SETD1A, RBBP9, P2RX1, INTU, ACR, SCD5, ZNG1B,
ITGB3, MARCKSL1, CAMTA2, DAD1, CD300C, RMND5A, TSG101, SSTR5, DNAJC30, BUD23, RNF141, NFAT5, FAM110D, PALM, GRPR, BHLHE22, TSPAN31, C2CD2, LCE3A, TMEM198, RTN4RL1, GPR37, CYP26C1, PHF20, KRTAP11-1,
TEKTL1, JUP, CD163L1, NCAM2, DUSP8, ZNF565, SPATA12, PRKRIP1, SIK3, ZDHHC6, CFAP418, NSUN3, DHFR2, MED27, RABGGTB, KRTAP4-1, NRBF2, AK1, POLR2E, SLC6A17, ABHD17A, KRTAP1-3, GPR33, FOXD1, CENPX,
AWAT1, RHOT2, MAP7, EGF, FAM25G, DNAAF9, HSD17B8, BCO1, NRDE2, FUT7, WFDC2, FHL5, SLC45A2, COL9A3, METTL27, RNASEH1, TMEM107, CSH2, CSH1, SEZ6L2, GPR4, SLC5A1, UNC79, OR4F15, RASD1

Link: https://jaspar.elixir.no/matrix/MA1149.2
